microRNA set: Slc35a4
Species: Mus musculus
Database: miEAA, miRTarBase mature

microRNAs (5):
mmu-miR-124-3p mmu-let-7b-5p mmu-miR-15a-5p mmu-miR-122-5p mmu-miR-340-5p
